# Tuberculous uveitis

Organism: Homo sapiens
Source: Enrichr library Rare Diseases AutoRIF ARCHS4 Predictions
Set type: genes associated with a disease
Resource: https://amp.pharm.mssm.edu/geneshot/

Genes (200):
ACP5, ACSL1, ADA2, ADAM8, ADGRE2, ADORA2A, ALOX5, AMPD3, AOAH, AP5B1, APOBR, AQP9, ARAP1, ARHGAP27, ARHGAP30, ARHGAP4, ARHGAP45, ARPC1B, ARRB2, BCL3, C1QA, C1QC, C3AR1, C5AR1, CAPG,
CCR1, CCR5, CCRL2, CD14, CD163, CD274, CD4, CD53, CD68, CD86, CEBPB, CLEC4E, CMKLR1, CREG1, CSF1R, CSF2RB, CTSB, CTSH, CTSS, CTSZ, CXCL16, CYBA, CYBB, CYTH1, CYTH4,
DHX58, DOK3, EFHD2, EHBP1L1, EHD1, ELF4, ELL, EMILIN2, FCER1G, FCGRT, FERMT3, FGR, FMNL1, FTL, GBP2, GMIP, GNAI2, GPR132, GPR84, GPSM3, GRAMD1A, GRN, HCK, HCLS1, HK3,
HLA-A, HLA-B, HLA-DRB1, HLA-E, ICAM1, IFI30, IFNGR2, IL10RA, IL17RA, IL6R, IRF1, IRF5, IRF9, ITGAX, KCNQ1, LAPTM5, LCP1, LCP2, LGALS9, LILRA6, LILRB1, LILRB2, LILRB3, LILRB4, LILRB5,
LITAF, LRRC25, LSP1, LYN, MAN2B1, MGAT1, MMP19, MMP9, MOB3C, MPEG1, MX2, MYO1F, MYO1G, MYO9B, NADK, NCF1, NCF1B, NCF1C, NCF2, NCF4, NCKAP1L, NFAM1, NFKB1, NFKB2, NFKBIE,
NINJ1, NOD2, NPL, OGFR, OSCAR, PARP10, PARP12, PIK3AP1, PIK3R5, PILRA, PIM3, PLAUR, PLCB2, PLEKHO1, PLEKHO2, PPM1M, PPP1R18, PRKCD, PSAP, PTAFR, PTPN6, RAB7B, RAPGEF1, RASSF5, RELB,
RHOG, RIN3, RNF19B, RPS6KA1, SBNO2, SECTM1, SH3BP1, SIGLEC1, SIGLEC9, SIRPA, SLAMF7, SLC15A3, SLC2A6, SLC43A2, SLC7A7, SMAP2, SPI1, SQOR, STAB1, STAT5A, STAT6, STK40, STX11, STXBP2, TAP1,
TBXAS1, TCIRG1, TFEB, TGFB1, THEMIS2, TICAM1, TLR2, TLR8, TMEM127, TNFAIP2, TNFRSF14, TNFRSF1B, TNFSF13, TNIP1, TOM1, TRAF1, TRIM25, TYMP, TYROBP, UNC93B1, VASP, VAV1, VSIR, WAS, ZC3H12A
